Transcription factor: IKZF2 (IKAROS family zinc finger 2)
Species: Homo sapiens
Database: ChEA3 tissue library, upper GI
Content: genes co-expressed with the factor in samples of this tissue

Co-expressed genes (299):
EHF, DSC2, CRYBG1, DSG3, GBP6, DSC3, FAM110C, A2ML1, DSP, AFDN, ADH7, SERPINB13, PPL, MPZL2, CA12, SCEL, ABLIM1, GRHL1, IVL, CAST, PRRG4, TGM1, LYPD3, TMPRSS11A, DSG1,
TRIM29, S100A14, SERPINB1, GJB6, CLCA2, CERS3, GRHL3, PATJ, DIO2, AQP3, IL1RN, SACK1B, BNIP3P39, CRYBG2, RHCG, CAPN14, SPINK5, RP11-241F15.3, FHIP1A, EMP1, FAM135A, KRT15, NIBAN2, CEACAM1, TGM3,
FAT2, GJB2, SERPINB3, IL36R, PERP, RAB10, TMEM154, GLTP, DOCK9, ANXA1, NECTIN4, EVPL, PRDM1, TIAM1, ARAP2, CLIP1, NCCRP1, RP11-214J9.1, EPHA1, RP11-603K19.1, RELCH, EPGN, PDHA1P1, ADGRF4, ITPKC,
CLCA4, ITPR2, RNF225, KRT13, DSG4, NEBL, S100A9, SLC6A1, ALOX15B, DENND2C, CAMSAP1, KRT6B, CAPNS1P1, MXD1, PLEKHM1, TMPRSS11E, WNK1, KRT4, TTC22, SLK, PKP1, SDC1, SNX18P13, TMPRSS11D, TTC9,
PGLYRP3, SAMD9, SASH1, MYO6, ZNF812P, KRT78, ANKRD20A11P, EPHA2, DUOX1, OTOP3, SUSD4, STRN, RPL7L1P12, KRT6C, KDM7A, CYP4Z2P, SULT2B1, TACSTD2, VN1R21P, CTNND1, RP11-272L13.4, BCAP31P1, POF1B, ACOX1, PTPN13,
ZNF185, XG, MAB21L4, SPTBN2, RHOV, SERPINB11, ZDHHC5, KLK11, KRT6A, ZBTB7C, YRDCP1, CYSRT1, AHNAK2, GPNMB, S100A16, ATP13A4, C6orf132, SBSN, POLR2MP1, CRNN, PRSS27, S100A2, RNASEH2CP1, UGT1A7, EPS8L1,
CYP4F35P, YOD1, SERPINB12, RP11-390P2.2, ZFYVE9P2, SPRR2A, PRR14L, MTRF1LP2, MAL, NLRX1, PLA2G3, RP11-536L3.4, IL20RB, PTPN3, RASSF5, LRRC37A4P, TPRG1, H2AC16, DUOXA1, CRISP3, SDR16C5, PKP3, PGD, IL1R2, ZNF750,
CLDN7, KRT16, KLK13, GNA15, RRAD, CDCA4P2, CD24, BHLHE40, PRKCH, RHOT1P2, IGSF3, SERPINB4, RIOK3, CIMAP2, CEACAM5, ABTB3, VAV3, H4C14, KIAA1217, H4C2, QRSL1P3, SACK1G, PDZK1IP1, RP11-317F20.2, ABT1P1,
MUC21, EPHX3, FRRS1, SORT1, TMPRSS4, SACK1C, GCOM1, RAPGEFL1, SFN, RANBP2, GSDMC, HECTD1, GRB7, H3C2, AC013410.1, MARCKSL1P1, PTK6, HERC6, PROM2, ZBTB7B, COBLL1, SLC10A6, RP11-635N19.2, ALS2CL, MAPK6,
KLK10, GABRE, SPRR2F, ABCA13, RP11-380I10.2, ARHGAP27, DBNL, SPRR2E, JUP, TMPRSS11B, RP11-56B16.1, BICD2, OR7M1P, KRT16P1, PRSS22, IL18, PI3, RP11-50D9.4, TENT5B, ME1, SCNN1B, MPZL3, IPPK, SPRR1B, KRT16P3,
CSTA, CYP4B1, IGSF10, RASAL1, CWH43, ATP11B, AKR1B10, GPR157, NECTIN1, MAPK6P3, AADACL2, ALDH3A1, RP11-46I1.2, RNF169, ARL4AP1, DUSP5, BLK, TNPO1P3, FCHO2, ARF6, CRIPTOP6, CDS1, PLEKHA7, IL36G, RP11-757O6.6,
RP11-689E3.2, SNX18P23, KLK7, CDKN2B, AC011513.3, CCDC39, SLPI, TMPRSS11BNL, WDR49, SEMA4B, CEACAM7, PADI1, SERPINB5, FHAD1, IL36A, FABP5, ANKRD20A9P, RARG, RP11-241F15.9, SERPINB2, GIPC1, RBMS1P1, ARHGAP32, ERO1A
